glutamate binding
Homo sapiens, Harmonizome dataset GO Molecular Function Annotations 2015

Interacting selectively and non-covalently with glutamate, the anion of 2-aminopentanedioic acid. (Gene Ontology, GO_0016595)

Link: http://amigo.geneontology.org/amigo/term/GO:0016595
Set type: molecular function

Genes (9):
CEP104, CPS1, GAD1, GAD2, GCLC, GLUL, GRIN1, SLC1A1, SLC1A3
